Gene set: THP1-haematopoietic and lymphoid tissue
Species: Homo sapiens
Database: Enrichr library Achilles fitness
Set type: genes whose shRNA knockdown changes the fitness of a cancer cell line more than in other lines
Resource: http://www.broadinstitute.org/achilles

Fitness increased (306):
IFI16, TAS2R45, ZNF204P, CACNG2, POU5F1B, KLK4, LIN28A, IFT27, IL27RA, ADGRE1, PTGER3, SLAMF7, SYT3, UNKL, CHST1, PDP2, POU5F1, ZNFX1, PLEKHG3, LONP1, LOC100131257, GTPBP3, NKX2-5, MCMDC2, RBM26-AS1,
CYP3A43, RBBP5, RBBP6, SGSM1, IFNA21, DTWD2, SLC25A13, SLC39A5, TIGAR, FAM177A1, SULT4A1, ZFP14, MECR, AP1S3, DNAJB13, LRP12, TCOF1, ARAP1, HIF1A, LOC285819, CD79A, GPR142, RORA, PRG2, PPP1R12A,
IPO9, ARHGEF39, LLPH, TRAF4, MICOS10, EPHB1, PPM1B, HACD3, TXN, GABBR2, RFPL1S, AKR1B10, PAK2, CLIC2, MMP23B, CHRNA5, ADPRM, ZNF655, DMC1, PDE1A, TRPM6, LAMA3, NPTN, TAS2R42, MRPL12,
TNFRSF9, C6orf132, HSCB, TTPA, ACTR3, ZNF561, SCIN, UTP23, FZD8, RNF149, PCDHGC3, GTF2H5, KCNA6, ZNF137P, SLC14A1, TULP4, GUCY1A2, RPP25, VPS29, CHDH, TWIST1, SERHL2, HMOX2, INE2, TASP1,
USF2, RUNDC1, PTCD1, ANAPC16, NME7, PRKCZ, B4GALT7, TUBGCP4, PRR11, PRXL2A, SLC16A7, TRIM7, DDX51, EPCIP, AKNA, CALML4, RTL10, IGFBP6, INPP5K, NAA15, CYP2C9, CAP1, PARVA, GCKR, RUBCN,
ZBTB8A, ELMOD1, COX8A, NF1, HAUS1, PDE6C, LINC00102, SBK1, INPP5D, ZNF44, UMODL1, ADORA2A-AS1, ADAMTS18, ZNF563, TRMT9B, NAIP, IQGAP2, AEBP1, LOC256880, ATG4B, LOC389834, BEND2, NAA16, ARL16, UTP14C,
CYP20A1, PLIN3, IQCC, BTN2A3P, TNFAIP8, AQP3, PSMD12, KCNJ4, TTC23, FCGBP, QPRT, COA8, SEPTIN14, TP73, OR10J1, PRKAR2A, LSR, DCAF16, NELL1, LOC100506499, AP3M1, CCNT1, ABRAXAS1, LOC729732, C11orf24,
SPRED2, KCNK4, TIPE1, EGFEM1P, BST1, CLEC3B, CA5B, ZNF41, BLOC1S1-RDH5, ZNF84, ALDH3B1, ZHX3, IFI30, GABRB2, ARL13B, NAT8, PXMP4, ING2, ITGB4, TRIM43, LOC100294362, ATG4C, DCLRE1C, MRI1, KRTAP10-5,
ZNF8, KLHL27, LOC283299, TRPV3, MMP23A, PREPL, CD47, MCOLN2, C2orf15, ERLIN2, DPM2, ZFP90, BRF2, LOC100129518, DHX33, CAMKK2, NECAB2, AMDHD1, TSIX, ARSD, XIST, ERCC1, COX7B2, ZNF829, PTPN14,
PRSS48, SCO2, ATN1, RAB27A, OR2T12, FXN, LOC440700, FOXO3, SMARCA4, R3HDM2, ETNK1, FAM20A, CASP8AP2, UGGT1, TIPE3, ANKRD20A9P, FDPSP2, LOC100507079, ATPAF2, ZNF57, MAP4K2, RAB3B, FOXO3B, LIPE, DGKE,
ERF, CCL19, PPP1R16B, WSB2, ATAD3C, LOC440704, CNGA3, NONO, STON2, CHD2, ELAVL2, SERHL, SPN, C1orf167, SLC17A7, GNB4, PHAX, ARPIN-AP3S2, BOLA3-DT, TUFT1, PDE6A, SRSF10, TAP2, TRIM43B, ACHE,
WDR82, ITGA2B, GRM6, P2RY10, YARS2, TCTN1, GAREM2, PDGFRA, TRAF3IP2, BOK, OR52W1, PSMB5, UGP2, LYVE1, RAB29, ZNF136, BTNL3, L1TD1, COQ10B, PABIR3, CCDC198, PPARD, IGF2R, CSF3, PHC3,
ZG16, UTP4, SPTAN1, PSMF1, BCL9L, ATP5MF-PTCD1

Fitness decreased (207):
A2ML1, ACADL, ACLY, ACOT4, ACRBP, ACSL6, ACTC1, ADPRHL1, ADRA2A, AGAP3, AIRE, AKR7A2P1, ANKRD29, ARHGDIG, ARL2-SNX15, ARNT, ATP2C1, ATP5PD, BBOX1, BCOR, BIRC5, BUB1B, CARM1, CBFB, CBLL2,
CCND3, CDK6, CDS1, CEBPA, CHRNG, CIB4, CLNK, CNNM4, CNOT7, COL4A2, CPLANE2, CST3, CTSC, CYP2B6, CYP51A1, D2HGDH, DCT, DDX5, DDX52, DHH, DHX16, DHX38, DNM1P46, DYNLL1, EAF2,
EGLN1, EOMES, EP300, EPS15, ERI1, F9, FBXW2, FGD1, FKBP9P1, FLCN, FOSB, FOXK1, FRAT1, FZD9, GABRB3, GAK, GAP43, GLRX2, GNPTAB, GPR155, GPR78, GTF2IRD1, GTF2IRD2, GTF2IRD2B, GTF2IRD2P1,
GTSE1, H1-9P, H2AC6, HBE1, HDAC8, HK3, HNRNPH3, HSD17B2, HTR1D, IL26, IRF2BP2, IRF8, JOSD1, KIF5A, KIF5B, KRT3, LAMP1, LDHB, LILRP2, LOC100506859, LPA, LRCH4, LUC7L, MAP2K6, MAP3K8,
MAP7D1, MAPK14, MAPK4, MAPKBP1, MASTL, MBIP, MED1, MED14, MED19, MED9, METTL14, MGAT4C, MLKL, MNAT1, MNX1, MOCS2, MRM2, MTHFD1, MUL1, MYB, MYBBP1A, MYBPH, NAAA, NGB, NLK,
NME5, NR5A1, NRAS, NRIP3, NUP155, NUP205, OR2L13, OSGEP, PADI3, PAQR3, PDCL, PDIK1L, PHLPP1, PIK3R1, PIP5KL1, PITRM1, PLPP1, PLPP4, PLSCR1, PLSCR3, PNLIPRP1, POLR2A, POLR2B, POM121, PPP4R1,
PSME1, PURA, PYROXD1, RAB15, RAF1, RANBP1, RAP2C, RASA2, RBBP4, RNF144A, RNF145, RSPH1, SARDH, SENP8, SERPINA6, SHC4, SLC5A11, SLC5A9, SNX15, SOAT2, SPATA8, SPI1, STK17A, STX1B, TAF1A,
TATDN2, TFCP2L1, TGIF2, TMEM256-PLSCR3, TOM1, TP53RK, TPK1, TRIM24, TRIM27, TRIM45, TRIM60, TSHZ2, TUBB4B, TWNK, UGT1A1, UGT1A5, ULBP1, WBP11, WHR1, YME1L1, ZBTB25, ZBTB40, ZCCHC13, ZMIZ1, ZNF208,
ZNF213, ZNF227, ZNF43, ZNF497, ZNF560, ZNF676, ZNF708
